microRNA set: regulation of stem cell population maintenance
Species: Homo sapiens
Database: miEAA, miRPathDB GO Biological process mature

microRNAs (2):
hsa-miR-29b-3p, hsa-miR-326
